CTP synthase activity
Saccharomyces cerevisiae S288C, Gene Ontology annotations

Catalysis of the reaction: ATP + UTP + glutamine + H20= ADP + phosphate + CTP + glutamate.

Identifier: GO:0003883
Parent terms: is a ligase activity, forming carbon-nitrogen bonds
Aspect: molecular function
Evidence codes: IBA biological aspect of ancestor; IDA direct assay; IEA electronic annotation; IMP mutant phenotype; RCA reviewed computational analysis

Genes annotated directly (2):
- URA7 (CTP synthase URA7): enables, IMP PMID:1753946; IDA PMID:8075080; IEA; IBA; 3 more
- URA8 (CTP synthase URA8): enables, IDA PMID:7559626; IMP PMID:8121398; IEA; IBA; 3 more
